# PPP2CA

Organism: Homo sapiens
Source: miEAA, miRTarBase mature

microRNAs (72):
hsa-miR-103a-3p, hsa-miR-107, hsa-miR-125a-5p, hsa-miR-125b-5p, hsa-miR-153-5p, hsa-miR-185-3p, hsa-miR-186-3p, hsa-miR-188-5p, hsa-miR-197-3p, hsa-miR-216a-5p, hsa-miR-218-2-3p, hsa-miR-224-3p, hsa-miR-3133, hsa-miR-3152-3p, hsa-miR-33a-3p, hsa-miR-340-3p, hsa-miR-345-3p, hsa-miR-3646, hsa-miR-3675-5p, hsa-miR-4283, hsa-miR-4305, hsa-miR-4319, hsa-miR-4489, hsa-miR-4517, hsa-miR-4656,
hsa-miR-4670-3p, hsa-miR-4694-3p, hsa-miR-4732-3p, hsa-miR-4766-3p, hsa-miR-4777-5p, hsa-miR-513c-5p, hsa-miR-514b-5p, hsa-miR-5186, hsa-miR-518d-5p, hsa-miR-518e-5p, hsa-miR-518f-5p, hsa-miR-519a-5p, hsa-miR-519b-5p, hsa-miR-519c-5p, hsa-miR-520c-5p, hsa-miR-522-3p, hsa-miR-522-5p, hsa-miR-523-5p, hsa-miR-526a-5p, hsa-miR-545-3p, hsa-miR-548as-3p, hsa-miR-548av-3p, hsa-miR-548c-3p, hsa-miR-548g-3p, hsa-miR-548u,
hsa-miR-553, hsa-miR-5583-3p, hsa-miR-5584-5p, hsa-miR-584-5p, hsa-miR-6079, hsa-miR-630, hsa-miR-670-5p, hsa-miR-671-5p, hsa-miR-6750-5p, hsa-miR-6822-5p, hsa-miR-6828-5p, hsa-miR-6866-3p, hsa-miR-6869-5p, hsa-miR-7161-5p, hsa-miR-758-5p, hsa-miR-7705, hsa-miR-8081, hsa-miR-8087, hsa-miR-889-3p, hsa-miR-92a-1-5p, hsa-miR-9500, hsa-miR-96-3p
